SH-10-TC
Homo sapiens, Enrichr library DepMap WG CRISPR Screens Broad CellLines 2019

Set type: genes whose CRISPR knockout reduces the fitness of a cancer cell line
Resource: https://depmap.org/

Genes (304):
AAAS ABCC6 ABHD17A ABRAXAS1 ACOT12 ACSL3 ACTR3 ACTR5 AEBP2 AGTR1 AHCYL1 AHNAK AK4 ALG12 ALG6 ALX1 AMD1 ANKLE1 ANKRD11 APRT AQP2 AQP6 ARF1 ARF3 ARHGEF7
ARMC5 ASPM ASS1 ATAT1 ATF6B ATF7 ATG9A ATIC ATP5MC2 ATP5MG ATP5PB ATRN BAG6 BHLHE41 BLOC1S5 BLTP3A BRAT1 BRD2 BRPF1 BTBD9 C19orf25 C6orf15 C6orf47 CAD CALN1
CAMKK2 CAND1 CAPS CARM1 CCDC144A CCDC144NL CD2BP2 CDH2 CDV3 CELA1 CENPL CEP55 CFB CHTOP CIT CLK2 CLPS CMIP CNIH1 COMMD8 COQ5 COX10 COX11 COXFA4L2 CPNE5
CRIP3 CSDE1 CTC1 CUTA CYB5B CYB5R4 DCPS DDA1 DDN DDX39B DERL2 DHFR2 DHX29 DMRTA2 DNAAF5 DNAJA1 DNAJB6 DOCK7 DPF2 DPH1 DPM1 EBI3 EED EFR3A ELOF1
EPN3 ESRRA EXOC2 FBXO36 FIMP1 FLII GABBR1 GABPB1 GATAD2A GEMIN2 GGNBP2 GLI1 GLT8D1 GNG3 GOLGA3 GOLGA8N GPAT2 GPATCH1 GPHRA GPI GPR61 GTF2H2 H1-4 H2BC15 H2BC18
H2BC5 H3-5 H3C1 H3C11 H3C7 H3C8 H4C1 H4C12 H4C5 HES7 HNRNPA1L2 HSBP1 HSD11B1L HSD17B8 HSP90AB1 HSPA1B ITGAV ITGB5 KCNJ4 KCNK4 KCTD10 KIAA1328 KIF20A KIF22 KLF1
KMT2D KMT5A KRAS KRT18 KRT31 KRT86 LCE1E LPCAT3 LSM10 LST1 MAD2L1BP MAP7 MC1R MDC1 MEX3A MGAT1 MRPL1 MRPL24 MRPS2 MRS2 MSL1 NAA40 NCKAP1L NFKBIB NHLRC1
NISCH NRN1 NXT1 ODAD1 OGDH OR10C1 OR8I2 OST4 PABIR1 PAGR1 PAICS PBX2 PCDHB15 PCED1B PDCD6IP PDPR PEX10 PEX6 PFAS PGP PHC1 PI4KB PIAS1 PIGO PIK3CA
PMM2 POM121C PPME1 PPP1R14B PPP1R18 PPP1R1A PRDX1 PRKCSH PRODH PSMD9 PTPN1 PXN RAB18 RAD1 RANBP1 RARRES2 RBM15 RBM33 RELA RLN3 RMND5A RNASEH2A RPIA RPL13A RRAGA
RRAGD RREB1 RSPH9 SENP1 SETD5 SETX SFRP2 SHLD1 SLC1A5 SLC35B2 SLC39A10 SMAGP SMARCA4 SP1 SPDYE1 SPRING1 SREBF1 SRSF9 SSB STN1 SUDS3 SYNGAP1 SYNPO2L SYVN1 TAF12
TAPBP TAPT1 TBC1D29P TBL1XR1 TEAD3 TENT4B TEPSIN TESK1 TIMM17A TMA7 TMCO6 TMEM143 TMEM201 TMIGD1 TMT1A TNS2 TNXB TREML2 TRERF1 TRMT10C TRMT61A TROAP TSC2 TSC22D2 TSPAN31
TUBA4A TULP1 TUSC2 UBE2C UBE2G2 UBE3D UBE4B UBIAD1 UGP2 UMPS UNC119B UQCC2 USP19 USP34 VAC14 VPS37C VPS45 VPS4A VPS72 WDR88 WDTC1 ZBTB12 ZBTB7A ZBTB9 ZFP36L1
ZFP57 ZNF425 ZNF511 ZNF75A
